Organism: Homo sapiens
Source: Enrichr library Rummagene transcription factors
Set type: gene sets mined from supplementary tables of open-access papers
Resource: https://rummagene.com/

Genes (16):
ARNT ASCL1 CSRP3 EGR3 EP300 HBP1 HOXA9 HOXD12 ID1 ID2 ID4 MEIS1 NFE2L1 NFE2L2 NRF1 VGLL1

Gene list: PMC10203545-Table 3.xlsx-LM7 Motif Target genes-MSC MSC
Study: PMC10203545
